berylliosis
Mus musculus, Alliance of Genome Resources disease annotations

A pneumoconiosis that involves allergic response located in lungs caused by inhalation of beryllium compounds.

Identifier: DOID:10322
Synonyms: beryllioses; beryllium disease; beryllium poisoning
Parent terms: is a respiratory allergy; is a pneumoconiosis
Evidence codes: IEA electronic annotation

Associated genes (4):
- Btnl2 (butyrophilin-like 2): implicated via orthology, IEA based on BTNL2 (Hsa)
- Ccr5 (C-C motif chemokine receptor 5): implicated via orthology, IEA based on CCR5 (Hsa)
- Hmox1 (heme oxygenase 1): marker via orthology, IEA based on HMOX1 (Hsa)
- Tgfb1 (transforming growth factor, beta 1): implicated via orthology, IEA based on TGFB1 (Hsa)
